Gene list: SUM 229PE
Species: Homo sapiens
Database: Harmonizome dataset Klijn et al., Nat. Biotechnol., 2015 Cell Line Gene Expression Profiles
Description: Human breast cancer cell line from a primary tumor. (BRENDA Tissue and Enzyme Source Ontology, BTO_0005479)
Set type: cell line
Association: gene-cell line associations by differential expression of gene across cell lines
Measurement: gene expression by RNA-seq

High expression (777):
PER1, ILF3-DT, GPR3, TAF5L, TSLIG3B, C20orf144, UGP2, URB2, AQR, ESF1, RNASEH1-DT, PPP1R21, LOC100132240, ELMO3, RRAGA, TFCP2L1, TEX261, HSD11B1L, E2F4, PCNX2, LOC100288637, IBA57, ASAP3, TRIM11, NDUFA7,
TASP1, RAB42, EMD, IRAK1, CFAP97, ACTRT3, SNORA61, KNSTRN, PNPT1, NUP58, SLC10A3, XPO4, PTPRU, PTGES, BROX, SPRTN, SUCLG2, FKBP5, ZC3H18, NDUFAF5, C1orf35, LAMA3, LOC100506634, CDKN3, DUS1L,
HGS, OSBP2, MIR23AHG, SLC16A3, MFN2, EXOC8, FOXK2, AFG2B, MIS18BP1, GPR135, IDH3G, LOC100130093, TAF1A, CCNQ, FAM3A, IARS2, CCDC9B, MATN1-AS1, MTMR6, APEX2, JMJD4, OXLD1, MRPL19, SNHG12, FHOD1,
FN3KRP, HAUS7, SDHB, FTO-IT1, SIRT5, FSAF1, SLC43A3, UBE3A, TARBP1, TMEM63A, ACD, FAN1, ETAA1, HAUS6, GPN2, RABGGTA, ARV1, EFHD2, CEBPB, ITPR3, PSME4, TRIP10, FAAP100, HERC2, HERC2P10,
INCA1, MKKS, STRAP, MOCOS, SNAP47, C3, FRG1, DHX38, MT2A, TUBGCP5, LOC100288778, MAP3K21, GNPAT, CSNK1D, XPO1, UFSP1, PHKA1, HR, SAMD10, HEATR1, TMEM18, LAMB3, FAM120A, INTS13, ARHGAP11A,
IAH1, ARF1, ARHGDIA, HSF2BP, MT1X, RRP15, FMR1-AS1, SSRP1, DCAF4, MRPL12, ABHD16B, RAP1GAP2, ACTL10, MUTYH, SRSF4, CDC20, CYFIP1, KCTD3, WBP11, FBXO31, MGST1, TTLL11, TBCD, SLC35C1, NOP14-AS1,
SNORD99, RAD50, SLC75A1, VARS2, ZNF414, ZFP64, MYH16, LPCAT4, DPH6, CPSF3, UTP4, FHOD3, CARS2, TMCO6, SLC16A13, LOC100505771, GPR108, PCGF1, NOP14, DUSP10, ZDHHC5, ANAPC11, USP34, MTCH2, CYP27B1,
LRRC45, NSDHL, THAP4, ZDHHC21, UBL4A, MIR4690, SPEN-AS1, GNL3L, EDC4, DNAH2, ABTB2, CIAO2B, SECTM1, FBXW4P1, TAF1B, ZFP91-CNTF, NAA10, TAF1, DDIT4, PROB1, MYH15, ARHGAP11B, ZFP91, GMPS, BCAP31,
NVL, CPAP, SLC26A2, NCAPD2, PNO1, AVPI1, MNT, SLC7A6, CMAS, RBM25, FSCN2, TMLHE, UFSP2, DDB1, UBR4, LOC100630918, RTL8A, SIRT7, DHODH, VPS4A, DMAC2L, JRK, FBXL8, PTPRF, TAF6L,
WRNIP1, OXSR1, CROCCP2, PPP1CA, ABCA15P, TCOF1, TYMP, FRMD6-AS1, GUK1, LIN9, C1RL-AS1, MIR3936HG, SNORD76, HOOK2, FMR1, USB1, SNHG3, POLE2, RTKN, ASPSCR1, MPL, F8, PIGV, SERPINB8, DIAPH1,
CLCN2, FBXO28, HNRNPUL2, TUBB1, MCTS2, HPCAL1, MTIF2, AP5M1, ZC3H12C, CCDC137, DCTD, FASN, AURKB, EXOC3L1, MATK, FOXO1, WDR45B, CSE1L, CNOT12, MATN1, LRFN4, QSER1, SNRPGP15, MTR, ANPEP,
ATL3, TRAPPC5, BICD2, AGTRAP, CAMKK1, MRPL4, AUP1, TOMM20, QTGAL, PARP4, ANGPTL4, RNASEH1, LONP2, MICU2, ALOXE3, EOLA2, NUDT22, GREP1, TCP11L1, CNTLN, NIPA2, MRPL55, MIR4722, LOC441124, MNAT1,
MUL1, TPTE2P5, MRPL30, PROM2, GOT2, DNAAF10, TSNAX, KATNBL1, CTRL, DMAC1, DERA, GABBR1, MRGBP, GPS1, KDM5A, NEMF, LINC00910, HYI, H2AJ, LCOR, TGM1, MIR3620, NCBP2AS2, NFIB, CHN1,
GEMIN4, GCSH, CNIH4, NACC1, LDLRAP1, CHD3, DRC9, PEX11G, KLC2, MTOR, GOLGA8B, POLE4, THAP11, ABCD1, FADS1, PDF, HTT, PROSER2, ZC3H12A, L1CAM, CFAP20, PPP4R3B, TMEM223, SETD6, FUNDC2,
GOLGA8A, FNBP4, MAP3K9, NAE1, OTUB1, HNRNPUL2-BSCL2, HUWE1, MTCP1, UBIAD1, PRIMPOL, SAV1, CLUH, L2HGDH, ABCB10, KCMF1, SLC25A26, SLC25A4, UCKL1, NPLOC4, HPDL, BEGAIN, IPPK, LOC100287290, INO80, MAP3K20,
DPP3, LINC01144, B3GALT4, GAS6, EXT2, PXYLP1, CAMTA2, AHCTF1, MYBBP1A, GFOD1, ZNF133, MYL5, TAFAZZIN, AVEN, ALKBH3, EIF2AK4, IDH3B, HDAC10, DENND4C, COL16A1, SLIT2, MFSD2A, WDR74, DKC1, PSIP1,
NAT10, ERCC6L2-AS1, ACCS, NOL10, MOGS, EIF5A, LOC100506286, GSAP, RARRES1, SENP3, DNASE1L1, SNRNP27, ALMS1, SCNN1A, MRPL57, DDHD1, PPP1R14B, RNF6, BRCA2, ANAPC1, CCT7, PACSIN3, ACTR6, CCDC57, ANKRD19P,
DHRS1, KLHL35, LETM1, PTGES2, EGFR, CTBP1-DT, KDSR, ATP2B1-AS1, SCARNA12, RC3H2, NUTF2, MROH1, SNORA73A, TIMM10, EIF3J-DT, UCKL1-AS1, EIPR1, THOC6, TUBGCP4, CARD19, B3GNT5, MAP3K20-AS1, SH2D3A, SZT2, PIP5KL1,
TRIM17, SF3A3, HMMR, PROSER2-AS1, SLC22A5, UVSSA, XRN2, SKA3, SSH3, TEAD4, WDR26, UNC45A, TRADD, MBD2, SLC9A5, MAP2K7, SPEN, PRELID3B, PEX39, ST6GALNAC4, AEBP2, TK2, SNORA70, RECQL, TMEM185A,
ZCCHC14, BRCC3, RHOBTB2, SLC6A8, VPS13D, PET117, ZDHHC16, GGPS1, LTBR, CAGE1, AUH, VBP1, SLC25A15, B3GALNT2, EML3, NAF1, EMC4, BOD1L1, SNORA16A, SNORD48, AHSA2P, PRPF19, BORCS5, LINC00294, SCO2,
DCTN1, TMEM109, PTPMT1, NHP2, SDE2, KIF20A, EPRS1, ACOT11, TPI1, AKR1B1, TRIM7, ESRP2, PPIP5K1, HDAC3, FBXO11, EMG1, CUL9, FLJ41757, ANKRD31, MRPS5, LTB4R2, TBC1D8, RELL2, ZNF165, SSB,
RBP5, C1QBP, C6orf47, PHB2, SRRM1, ZDHHC24, STAG1, TJP1, CMTM4, KTN1, EFTUD2, LDLRAD3, VRK2, RPS28, ELF4, RAB3GAP2, PRORSD1P, EPAS1, CAMK2N1, PRKRA, COPS8, ECPAS, ARHGEF4, MAP7D3, GRAMD2A,
TMEM201, USF3, LY6K, ASPM, POLR1A, GEMIN5, COG2, PLEKHN1, CLCF1, AMER1, APRT, RAB11B, RPIA, SNORD23, AGAP2-AS1, PROSER1, TMEM14A, MAN1B1-DT, BRWD3, ABCA5, CKAP5, LY6G5B, ZFYVE27, PCBP1, SLC25A37,
DENND1A, FCRLB, CIMAP1B, P2RX5, DEMA1, FBXO2, NCKAP1, NXT1, TMCO4, LOC100506411, EIF3M, C10orf95, RRP7BP, WDHD1, CAPRIN1, NELFCD, DCST1, TOMM34, RCC1, PARD6A, TNK2-AS1, CACNB1, GOLGA2P5, MRPS18B, IMMT,
TRIM35, CIDEB, IL27RA, WHAMMP1, BMAL1, RABEPK, PRMT7, INO80C, KCNAB3, NOL3, SEH1L, NOP2, DHX16, ZNF770, LPAR2, TMEM102, SLC20A1, RCE1, TMEM39B, ATG13, TAF1C, STXBP2, UBXN1, AIDA, ZDHHC20,
TSNAX-DISC1, SNORD58B, FHL3, PRKAG2, LINC00471, PSMC3, PFKP, SIK1, TTC13, SNHG10, TUBGCP2, LOC100506499, ALYREF, SYT12, PTGR3, CRIPAK, ACP7, ZNF692, PMEPA1, RPS6KA1, LOC284023, DDX49, ALG3, NIP7, MIR621,
METTL5, GFOD2, PTPRN, FLNA, SEC23B, LINC00174, DGUOK, VWA7, CNOT1, DDX27, KRT7, NOL8, DYNC1LI2, CBFB, PDE4B, C2orf68, MTMR10, EOLA2-DT, F3, TNS4, DDA1, ZNF664-FAM101A, TPBG, SNUPN, SIX4,
USP43, SNORA67, TRIM44, CIZ1, NRIP2, PIK3C3, TTC31, ZNF732, TTN-AS1, MOB1A, CPT1B, DNAAF2, NAA35, PLSCR3, GTF3A, UBALD1, WASF2, ATN1, API5, AUNIP, CPSF7, SMKR1, RRM2, SMG7-AS1, BAG6,
MIRLET7D, SLC71A2, FERMT2, POLM, LOC100507316, SLC2A5, TP53BP2, SMIM12, DUBR, LOC100506235, ZDHHC8, PAN3-AS1, ZNF384, CTAGE7P, PPAN, TRAPPC12, MTG2, FOXM1, NARF, OGFOD3, CHMP3, CNNM3-DT, ZZZ3, STRIP2, CD276,
LOC100288181, PFKFB1, DSE, SMPD5, MADD, TCEA2, MAP4K5, SMG1, MRPS17, GPATCH2, ERC1, SNORA59A, BUB1B, ACBD3, DDX28, CST3, BHLHE41, AIP, TOP1MT, ACTN1, MATCAP1, CSNK1E, SNORD45C, REL, ARRB2,
CLPP, PRSS27, DXO, KIF14, KDM4C, TBCE, SNAPC2, ZBTB25, SMOX, TAF4B, PSMA7, ZNF358, TPR, BRD4, YES1, FBXO44, ADPRHL1, MARVELD1, TNK2, GATAD2A, PCAT6, MRPL35, PDSS1, DHTKD1, TICRR,
SOD2, GTPBP3

Low expression (796):
PRMT9 TNRC6C DHRSX LNPEP SNX11 METTL14 RIMOC1 ZBTB35 UBE2D3 ATPSCKMT GOLPH3 FBXO10 PTENP1 MARCHF6 OCIAD1 TTC33 ZNF174 DNAJC21 RNF111 CASTOR3P USP30 SLC35A1 ZNF263 TBCK ZSCAN32
ZNF814 MTNAP1 CLPTM1L RASGRP4 PGRMC2 IFITM10 CDADC1 ZFR LOC100652768 LOC644936 ZNF45 MTMR12 ADAM10 C1QTNF3-AMACR ZNF230 ZNF226 CBARP PSMG3-AS1 ZNF223 LMBR1L SPATA7 ZNF622 RNF38 WDR70 MMAA
LOC100506083 TMEM184C RNF141 PRPSAP1 ZNF225 TMEM267 DROSHA TAPT1-AS1 TCF12 DDX19B AMACR NIPBL LCLAT1 RAD1 FCHO1 LAMTOR3 SUB1 TUBA8 GTF2H2C TRIM72 ZNF136 WAS ABCC6 GPAT2 MFSD8
VPS45 C5orf22 CSNK2A1 ITGA7 ZBED1 IQCK GTF2A2 CREB3 ZNF713 PRX ICE2 APPBP2 OSTC SDHAP3 MINDY2 SIPA1 ZNF181 STK11 EIF4E TACR2 MANBA DCAF10 COPS4 TARS3 ZNF235
GRIN1 STAR ZNF441 CFAP221 ZNF385C DNAH10 FAHD2CP SEC24D COLEC11 NDUFS6 ADAM1A ZACN TCAP FIP1L1 MIR616 ZNF84 OTULIN ZNF284 SOCS1 APOL4 MIAT STAG3 DUSP18 SEC24B TECTA
DHX40 EXOC1 ZNF20 CBX6 CPSF4L ATG4A ZNF227 KLHL22 PEPD PSMF1 DAP OST4 LOC654342 ZNF417 SLC10A7 NOMO3 FAM220A LOC100379224 FCGRT SCFD2 ZCCHC3 SSBP1 TARS1 ZNF625-ZNF20 ABCB6
HNF1A NUDT9 ABHD4 ZNF527 TMEM74B FAM171A2 PGGT1B GRIN3B RAB8B BCAS3 CSNK1G1 CACFD1 AAMDC VPS13C CASP2 PGPEP1 CISD2 LOC400590 TSC1 LIN54 STRADB ZNF211 EBLN3P C5orf34 TMED10
MED10 SLC25A30 SUMO1P3 GGACT AK8 USF1 EDF1 SMARCAD1 SEC22A ZNF266 ZNF222 BBS12 ASB8 TMEM237 ANXA2R INTS12 CTR9 TOMM5 ZNF416 POLR2M ELMOD2 LCT FASTKD3 SLC6A16 ZNF821
PAIP1 DNAJC9-AS1 LOC284600 FAAHP1 NUDCD3 SECISBP2L SARAF THAP2 ZNF224 SNF8 NIT1 SNAPIN DDX6 USP38 MGARP TBC1D20 DNAAF4-CCPG1 BBS7 PIWIL4 DCTN5 PPM1K SUPT7L GLB1L SIDT2 NOCT
ADH5 ICE1 TPSG1 USP47 SLC39A5 FAM174A KLHL3 ZNF280D RPS27L MPZ CWC15 PAQR3 PJA2 NOSIP ZNF525 SNN PREPL MUC3A APC2 MTRR ECT2L MARK4 MTMR14 NDUFC1 CD37
SPATA9 ZNF383 RHOT1 HVCN1 ABHD1 CLTA SYNRG OSCAR DPCD UCP2 CNOT6L OXTR PPP2R5B CFAP263 TMEM67 RAB33B POLR2B ERVK3-1 CCT5 HCFC2 VRK3 PPIA BCO2 LMBRD2 PTEN
SLC4A1AP ZNF764 LOC100507250 SAXO4 CAMK2B GUSBP1 EXOC7 ATG10 CCZ1 BSX SAP30BP FGF18 SKP2 CCPG1 TMC6 ZNF674 ZNF776 GDF11 SLC51A BCAN ZNF17 HAPSTR1 DENND2D ZNF547 ZNF761
EFNA2 ARHGAP17 MIR632 MTAP ZNF260 OLFM2 SRD5A1 ANAPC10 GRHPR LOC728613 RAPSN TESK1 PI4KB SPAST SSR2 RP2 TSPOAP1-AS1 CGNL1 VPS16 MICU1 BGLAP VIL1 BICDL3P ZIC2 KAT2B
PRSS54 LOC100294033 ZNF442 DCUN1D4 MRPL36 BRIX1 RAB24 ZCCHC7 SESN1 SDF2 RNF185 TMEM150C DAD1 CCDC107 LMAN2L MIR3198-2 RAB37 CIMIP7 TADA2B NDUFA3 PPIL3 SSBP3 TRIM24 SLC3A1 STXBP4
MRPS18C TRAPPC2B CARD8 CFDP1 UQCC1 SDCBP2-AS1 BRCA1 NRSN2-AS1 ITGAL LINC00310 CDC50A RPH3AL MYO1H KLHL20 CHRD GAR1 GNA13 NOX1 DNAAF4 APOL3 LOC100293044 ZNF844 ATOSA CDR2 SLC9B1
ZNF616 SEC31A CKB USP6 ENOPH1 SUMO2 ZNF419 SUGT1P3 LOC100506114 CD72 KCND1 MYADM CAAP1 DIABLO CDKL3 RAB36 ZNF845 ZNF771 ZNF432 CLCN5 ZNF548 TRMT10A NR1D2 KLHL7 POLR1E
H19 GCA LRRC37A3 CCDC162P CWF19L2 GATC ZNF440 ADAM11 RCN3 RPL36A-HNRNPH2 YTHDF3 RARB SUPT4H1 ACADS CCDC146 H2AZ2 ARCN1 TCTN1 LDAH ELF2 ARMCX6 CASS4 FAHD2B BBS4 TBC1D13
MSMP MIR4271 DNAJB9 ADAR ZNF44 AASDH RASGRP3 ZNF234 GPRC5B EEPD1 DOLPP1 CCDC127 SLC25A16 ATG9B SMC1B NF1 HELQ SLC39A11 ARSD MRPL42P5 H1-10 MIR4667 LSM5 TCEANC NSUN2
HS6ST1 MX2 TRIM22 GSTCD SPDYA VPS41 MORC2 FRYL SPATA31H1 MRPS30 NUDT6 EBF4 NUCB2 MIR3917 CFAP126 LOC645513 FGFR3 NOAZFP LOC100506639 KIAA0513 DNAL1 LIN52 STRN3 COMMD8 SRP19
SEPT5-GP1BB NUDT4B SLC25A42 TENT4A RSL24D1 TTC21A ZNF566 UMAD1 ARLN HADHB SNX27 KDM7A ERP29 NLRP9 CELF5 CASP6 SNX31 ZNF749 PRKAB1 TMCO1 SLC25A20 NEK10 CARD6 INTU SLAIN2
PLEKHB1 XIAP SMG8 PRKRIP1 SEPTIN5 SMPD1 BBS1 PCDHB14 LOC100129534 MIR1244-2 ASRGL1 HERPUD1 CTDSP2 ZNF140 ZER1 FLACC1 RAP1GDS1 FAM149B1 RETREG3 PRCC TRMT10B OSBPL8 STRADA DPY30 ZNF302
RNF216 ESAM ZNF830 ULK4 CSRNP2 TET2 DNAH3 IP6K1 DNAJC13 NNT-AS1 ANKRD24 SRP68 ATP1A3 CSPG5 ZNF233 CBY1 NDUFB1 TMEM219 SNRNP35 LOC145837 BMP2K FOXN3 MORN2 RALA DRC3
ASTE1 TRIM78P TEX9 RPS17 ZNF850 KCTD2 CBX4 AP1G1 RPS6KC1 USP30-AS1 PLTP PSMA2 LOC100506548 AAGAB NOMO1 LOC100128130 UBN1 YPEL1 JAK2 KDM7A-DT WSB1 OAS2 BTRC UBE2A POTEKP
TOR1AIP2 SRP54 HCST TEF YPEL2 CERS4 GFM2 ZNF836 HNRNPH2 RHBDL3 TMEM106B TMEM165 AKAP17A PDE5A ZNF112 NKD2 PDZK1 TRIAP1 RAP1B ORMDL3 RFFL AFMID ZNF155 DNAJB14 DYNC2I1
SELENOK ZNF420 ZBTB5 APOE TCN2 GSPT2 PRR29 PRKAA1 DDAH2 NADK2 PHF20 KCTD14 SUCO SLIRP-OT1 VWA1 SLC5A3 CD164 H2AZ1 PSENEN AP3S1 ARMCX3-AS1 RELL1 ALG9 TNFRSF1B AFF1
ZNF567 SEC61A1 ZFAND2A GLYR1 ISCU MIR3656 PIPOX SRP72 HERC1 LOC100630923 ARMC7 RPL37 GOSR1 LARP4 INKA2 NDUFB3 ANXA6 USP3-AS1 RNF40 PDSS2 EGFL7 PSMC5 TRAPPC4 CNEP1R1 AKR1A1
KIF9-AS1 RSPRY1 TFIP11 USP46 ZNF614 SLC29A4 ENSA ZNF875 GLCCI1 SPRY1 MEIOB CMBL POLR2D SLC17A5 SC5D AXIN2 RAB15 C1QTNF3 SRRM3 TMED10P1 SPOP SAMD15 PDE6D NAA15 LRPAP1
PPM1D IFT43 PLEKHA8 GRB2 CAMK2D ZNF561 SEPTIN7 VLDLR CALM3 LPCAT1 BMPR2 RPL34 PSMC1 TMT1B POU6F1 MINAR1 ZNF565 MYLK3 PSAP PPAT YIPF4 INTS3 ZNF134 ARL15 GP6
CCS ZNF816 KLB FER1L5 NACA4P PFDN5 TTC16 KLHL8 DCAF12 TMEM229B SP140L UBFD1 VPS11 RAD51L3-RFFL ZNF439 JAK3 GPBP1 NACA2 FEM1C FBXL5 TXNDC15 LOC124685 ZNF837 MED25 NDUFA12
TRAK2 KCNN3 SPATS2 RCAN1 NIM1K TP53INP1 BKGD LOC100507501 GBA2 RSPH9 METTL9 NORAD NKAPD1 CBX5 CCNI SPCS2P4 CADM4 STK16 ADGRA2 ZNF30 LOC100129550 ALS2 CHMP4A KDM8 CREB3L2
UBE4A ZNF763 GABARAPL2 H1-2 SMAD1 MORF4L2-AS1 USP20 TCAF1 TOR1B CCDC43 BCL7A CD79A NUDT13 PLIN5 MEI1 PGAP1 TMEM8B ARMCX3 LSM6 STAT5B ITM2B ZNF530 GCNA TBCEL NPAS1
RIT1 AKAP6 CCDC106 CCDC22 NRN1L MDS2 RAPGEF1 NFE2L1 ZNF765 MEST RPL39 ARHGEF6 NCSTN BRF2 LRRC56 ATP5MJ ANKRD50 FGF2 CPT1C ZFHX2 DIP2C
